# positive regulation of appetite (GO:0032100)

Organism: Homo sapiens
Source: miEAA, GO Annotations indirect mature

microRNAs (7):
hsa-miR-26b-5p, hsa-miR-320a-3p, hsa-miR-335-5p, hsa-miR-488-3p, hsa-miR-510-3p, hsa-miR-561-3p, hsa-miR-889-3p
